FHIT
Homo sapiens, miEAA, miRTarBase mature

microRNAs (4):
hsa-miR-217-5p, hsa-miR-331-3p, hsa-miR-625-5p, hsa-miR-143-3p
